microRNA set: arginine decarboxylase activity (GO:0008792)
Species: Homo sapiens
Database: miEAA, GO Annotations indirect mature

microRNAs (2):
hsa-miR-151a-3p hsa-miR-30d-5p
